Relations of Homo sapiens SLC25A10 in MSigDB transcription factor motif sets, through Pathway Commons

SLC25A10 has its expression controlled by LEF1; MYOD1; NR3C1; PCBP1; TCF3; VDR.